# GTF2F1 (general transcription factor IIF subunit 1) (part 2 of 6)

Organism: Homo sapiens
Source: GTRD 20.06
Method: at least one ChIP-seq meta-cluster of the factor in the promoter, -1000 to +100 bp from the transcription start site

Bound genes, continued:
CEBPZ, CEBPZOS, CELA3B, CELF1, CELF2, CELF3, CELF4, CELF5, CELF6, CELSR1, CELSR2, CELSR3, CEMIP, CEMIP2, CEMP1, CENATAC, CENPA, CENPB, CENPBD1P, CENPC, CENPE, CENPF, CENPH, CENPI, CENPK,
CENPL, CENPM, CENPN, CENPO, CENPP, CENPQ, CENPS, CENPS-CORT, CENPT, CENPU, CENPV, CENPVL3, CENPW, CENPX, CEP104, CEP120, CEP128, CEP131, CEP135, CEP152, CEP164, CEP170, CEP170B, CEP19, CEP192,
CEP20, CEP250, CEP290, CEP295, CEP350, CEP41, CEP43, CEP44, CEP55, CEP57, CEP57L1, CEP63, CEP68, CEP70, CEP72, CEP76, CEP78, CEP83, CEP83-DT, CEP85, CEP89, CEP95, CEPT1, CERCAM, CERK,
CERS1, CERS2, CERS4, CERS5, CERS6, CERT1, CES1, CES2, CES3, CES5A, CETN1, CETN2, CETN3, CETN3-AS1, CFAP119, CFAP144, CFAP157, CFAP184, CFAP20, CFAP206, CFAP20DC, CFAP210, CFAP251, CFAP263, CFAP276,
CFAP298, CFAP298-TCP10L, CFAP36, CFAP410, CFAP418, CFAP418-AS1, CFAP43, CFAP44-AS1, CFAP45, CFAP46, CFAP52, CFAP54, CFAP57, CFAP58, CFAP58-DT, CFAP61, CFAP65, CFAP65-AS1, CFAP68, CFAP69, CFAP70, CFAP73, CFAP74, CFAP96, CFAP97,
CFAP99, CFB, CFD, CFDP1, CFL1, CFL1P1, CFL2, CFLAR, CFTR, CGAS, CGB1, CGB2, CGB7, CGGBP1, CGN, CGRRF1, CHAC1, CHAC2, CHADL, CHAF1A, CHAF1B, CHAMP1, CHCHD1, CHCHD10, CHCHD2,
CHCHD2P1, CHCHD3, CHCHD4, CHCHD5, CHCHD6, CHCHD7, CHCT1, CHD1, CHD1L, CHD2, CHD3, CHD4, CHD6, CHD7, CHD8, CHD9, CHDH, CHEK1, CHEK2, CHEK2P2, CHFR, CHGB, CHIC1, CHIC2, CHID1,
CHIT1, CHKA, CHKB, CHKB-DT, CHL1, CHLSN, CHM, CHML, CHMP1A, CHMP1B, CHMP2A, CHMP2B, CHMP3, CHMP4A, CHMP4B, CHMP4C, CHMP5, CHMP6, CHMP7, CHN1, CHN2, CHORDC1, CHP1, CHPF, CHPF2,
CHPT1, CHRAC1, CHRM1-AS1, CHRM5, CHRNA1, CHRNA5, CHRNA7, CHRNB4, CHROMR, CHST1, CHST10, CHST11, CHST12, CHST13, CHST14, CHST15, CHST3, CHST5, CHST6, CHSY1, CHTF18, CHTF8, CHTOP, CHUK, CHURC1,
CHURC1-FNTB, CIAO1, CIAO2A, CIAO2B, CIAO3, CIAPIN1, CIB1, CIB2, CIC, CIDEB, CIDECP1, CIITA, CILK1, CILP, CIMIP5, CIMIP6, CIP2A, CIPC, CIRBP, CIRSR, CISD1, CISD2, CISD3, CISH, CISTR,
CIT, CITED1, CITED2, CITED4, CIZ1, CKAP2, CKAP2-DT, CKAP2L, CKAP5, CKB, CKLF, CKLF-CMTM1, CKMT2-AS1, CKS1B, CKS2, CLASP1, CLASP2, CLASRP, CLBA1, CLCC1, CLCF1, CLCN2, CLCN3, CLCN4, CLCN5,
CLCN6, CLCN7, CLDN1, CLDN11, CLDN12, CLDN14, CLDN14-AS1, CLDN15, CLDN16, CLDN5, CLDN6, CLDN7, CLDN9, CLDND1, CLDND1-AS1, CLDND2, CLEC16A, CLEC3B, CLEC4OP, CLGN, CLHC1, CLIC1, CLIC3, CLIC4, CLINT1,
CLIP1, CLIP2, CLK1, CLK2, CLK3, CLK4, CLMB, CLN3, CLN5, CLN6, CLN8, CLN8-AS1, CLNS1A, CLOCK, CLP1, CLPB, CLPP, CLPTM1, CLPTM1L, CLPX, CLSPN, CLSTN1, CLSTN3, CLTA, CLTB,
CLTC, CLTCL1, CLU, CLUH, CLUHP3, CLUL1, CLYBL, CMAS, CMBL, CMC1, CMC2, CMC4, CMIP, CMKLR2, CMPK1, CMPK1P2, CMTM3, CMTM4, CMTM6, CMTM7, CMTM8, CMTR1, CMTR2, CNBD2, CNBP,
CNDP2, CNEP1R1, CNIH1, CNIH2, CNIH3, CNIH4, CNKSR1, CNKSR3, CNN1, CNN2, CNN3, CNNM2, CNNM3, CNNM4, CNOT1, CNOT10, CNOT11, CNOT12, CNOT2, CNOT3, CNOT4, CNOT6, CNOT6L, CNOT7, CNOT8,
CNOT9, CNP, CNPPD1, CNPY1, CNPY2, CNPY3, CNPY4, CNST, CNTD1, CNTLN, CNTN2, CNTNAP1, CNTNAP2, CNTRL, CNTROB, COA1, COA3, COA4, COA5, COA6, COA7, COA8, COASY, COBLL1, COG1,
COG2, COG3, COG4, COG5, COG6, COG7, COG8, COIL, COL12A1, COL16A1, COL18A1, COL19A1, COL1A1, COL25A1, COL25A1-DT, COL26A1, COL27A1, COL2A1, COL4A2, COL4A5, COL4A6, COL6A1, COL6A2, COL6A4P1, COL8A2,
COL9A2, COL9A3, COLCA1, COLEC11, COLGALT1, COMMD1, COMMD10, COMMD2, COMMD3, COMMD3-BMI1, COMMD4, COMMD5, COMMD6, COMMD7, COMMD8, COMMD9, COMT, COMTD1, COP1, COPA, COPB1, COPB2, COPB2-DT, COPE, COPG1,
COPG2, COPS2, COPS3, COPS4, COPS5, COPS6, COPS7A, COPS7B, COPS8, COPS8-DT, COPS9, COPZ1, COPZ2, COQ10A, COQ10B, COQ2, COQ3, COQ4, COQ5, COQ6, COQ7, COQ7-DT, COQ8A, COQ8B, COQ9,
CORO1A, CORO1B, CORO1C, CORO2A, CORO6, CORO7, CORO7-PAM16, COSMOC, COTL1, COX10, COX10-DT, COX11, COX14, COX15, COX16, COX17, COX18, COX19, COX20, COX4I1, COX5A, COX5B, COX6A1, COX6B1, COX6B2,
COX6C, COX6CP18, COX6CP5, COX7A2, COX7A2L, COX7B, COX7C, COX8A, COXFA4, COXFA4L2, COXFA4L3, CP, CPA1, CPA4, CPAMD8, CPAP, CPB2, CPB2-AS1, CPD, CPE, CPEB1, CPEB2, CPEB2-DT, CPEB3, CPEB4,
CPED1, CPLANE2, CPLX1, CPLX2, CPLX3, CPM, CPN2, CPNE1, CPNE2, CPNE3, CPNE5, CPNE7, CPNE8, CPOX, CPPED1, CPQ, CPS1, CPSF1, CPSF2, CPSF3, CPSF4, CPSF4L, CPSF6, CPSF7, CPT1A,
CPT1B, CPT1C, CPT2, CPTP, CPVL, CPZ, CR1L, CR2, CRABP2, CRACDL, CRACR2A, CRACR2B, CRADD, CRAMP1, CRAT, CRB2, CRB3, CRBN, CRCP, CREB1, CREB3, CREB3L1, CREB3L2, CREB3L4, CREB5,
CREBBP, CREBL2, CREBRF, CREBZF, CREG1, CREG2, CRELD1, CRELD2, CREM, CRHBP, CRHR1, CRIP1, CRIP2, CRIPT, CRISPLD2, CRK, CRKL, CRLF1, CRLF3, CRLS1, CRNKL1, CROCC, CROCCP2, CROCCP3, CROT,
CRTAP, CRTC1, CRTC2, CRTC3, CRTC3-AS1, CRY1, CRY2, CRYBB2P1, CRYBG1, CRYBG2, CRYGN, CRYGS, CRYM, CRYZ, CRYZL1, CRYZL2P, CS, CSAD, CSAG1, CSAG4, CSDE1, CSE1L, CSE1L-DT, CSF1, CSF3R,
CSGALNACT1, CSHL1, CSK, CSKMT, CSMD1, CSMD3, CSNK1A1, CSNK1A1P1, CSNK1D, CSNK1E, CSNK1G1, CSNK1G2, CSNK1G3, CSNK2A1, CSNK2A2, CSNK2B, CSPG5, CSPP1, CSRNP1, CSRNP2, CSRP1, CSRP1-AS1, CSRP2, CST3, CST9,
CSTB, CSTF1, CSTF2, CSTF2T, CSTF3, CSTF3-DT, CSTPP1, CT62, CT70, CT83, CTAGE1, CTBP1, CTBP1-DT, CTBP2, CTBS, CTC1, CTCF, CTCFL, CTDNEP1, CTDP1, CTDP1-DT, CTDSP1, CTDSP2, CTDSPL2, CTF1,
CTH, CTHRC1, CTIF, CTNNA1, CTNNA1-AS1, CTNNA2, CTNNB1, CTNNBIP1, CTNNBL1, CTNND1, CTNS, CTPS1, CTPS2, CTR9, CTRB2, CTRC, CTSA, CTSB, CTSC, CTSD, CTSF, CTSH, CTSL, CTSO, CTSV,
CTSW, CTSZ, CTTN, CTTNBP2, CTTNBP2NL, CTU1, CTU2, CTXN1, CTXN2, CU104787.1, CUEDC1, CUEDC2, CUL1, CUL2, CUL3, CUL4A, CUL4B, CUL5, CUL7, CUL9, CUTA, CUTC, CUX1, CWC15, CWC22,
CWC25, CWC27, CWF19L1, CWF19L2, CXADR, CXCL1, CXCL12, CXCL16, CXCL2, CXCL3, CXCL5, CXCL6, CXCR4, CXorf58, CXXC1, CXXC5, CXXC5-AS1, CYB561, CYB561A3, CYB561D1, CYB561D2, CYB5A, CYB5B, CYB5D1, CYB5D2,
CYB5R1, CYB5R2, CYB5R3, CYB5R4, CYB5R5, CYBA, CYBC1, CYBRD1, CYC1, CYCS, CYFIP1, CYGB, CYLD, CYP1A1, CYP20A1, CYP26A1, CYP27A1, CYP27C1, CYP2D6, CYP2E1, CYP2R1, CYP2U1-AS1, CYP39A1, CYP3A5, CYP46A1,
CYP4A11, CYP4F12, CYP4F3, CYP4V2, CYP51A1, CYP51A1-AS1, CYREN, CYRIA, CYRIB, CYS1, CYSRT1, CYSTM1, CYTH1, CYTH2, CYTH3, CYTOR, CZIB, CZIB-DT, D2HGDH, DAAM1, DAAM2, DAB1, DAB2, DAB2IP, DACT3,
DACT3-AS1, DAD1, DAG1, DAGLA, DAGLB, DALRD3, DANCR, DAND5, DANT2, DAP, DAP-DT, DAP3, DAPK1, DAPK2, DAPK3, DARS1, DARS1-AS1, DARS2, DAW1, DAXX, DAZAP1, DAZAP2, DBF4, DBF4B, DBI,
DBIL5P, DBN1, DBNDD1, DBNL, DBP, DBR1, DBT, DCAF1, DCAF10, DCAF11, DCAF12, DCAF13, DCAF15, DCAF16, DCAF17, DCAF4, DCAF5, DCAF6, DCAF7, DCAF8, DCAKD, DCBLD2, DCDC1, DCDC2, DCHS2,
DCK, DCLRE1A, DCLRE1B, DCLRE1C, DCP1A, DCP1B, DCP2, DCPH1, DCTD, DCTN1, DCTN2, DCTN3, DCTN4, DCTN5, DCTN6, DCTN6-DT, DCTPP1, DCUN1D1, DCUN1D2, DCUN1D3, DCUN1D4, DCUN1D5, DCXR, DCXR-DT, DDA1,
DDAH2, DDB1, DDB2, DDHD1, DDHD1-DT, DDHD2, DDI2, DDIAS, DDIT3, DDIT4, DDIT4-AS1, DDN, DDOST, DDR1, DDRGK1, DDX1, DDX10, DDX11, DDX11-AS1, DDX11L10, DDX11L2, DDX11L5, DDX17, DDX18, DDX19A,
DDX19A-DT, DDX19B, DDX21, DDX23, DDX24, DDX25, DDX27, DDX31, DDX39A, DDX39B, DDX39B-AS1, DDX3X, DDX3Y, DDX4, DDX41, DDX42, DDX43, DDX46, DDX47, DDX49, DDX5, DDX50, DDX51, DDX52, DDX54,
DDX55, DDX56, DDX59, DDX59-AS1, DDX6, DDX60L, DEAF1, DECR1, DECR2, DEDD, DEDD2, DEF6, DEF8, DEFB1, DEFB121, DEGS1, DEK, DELE1, DEMA1, DENND10, DENND1A, DENND1B, DENND2B, DENND2C, DENND3,
DENND3-AS1, DENND4A, DENND4B, DENND4C, DENND5A, DENND5B-AS1, DENND6A, DENND6A-DT, DENND6B, DENR, DEPDC1, DEPDC1B, DEPDC4, DEPDC5, DEPDC7, DEPP1, DEPTOR, DERA, DERL1, DERL2, DERL3, DESI1, DESI2, DET1, DEUP1,
DEXI, DFFA, DFFB, DGAT1, DGAT2, DGAT2-DT, DGCR2, DGCR8, DGKA, DGKE, DGKG, DGKH, DGKI, DGKQ, DGKZ, DGLUCY, DGUOK, DGUOK-AS1, DHCR24, DHCR7, DHDDS, DHDH, DHFR, DHFR2, DHH-AS1,
DHODH, DHPS, DHRS1, DHRS11, DHRS12, DHRS13, DHRS2, DHRS3, DHRS4, DHRS4-AS1, DHRS4L2, DHRS7, DHRS7B, DHTKD1, DHX15, DHX16, DHX29, DHX30, DHX32, DHX33, DHX34, DHX35, DHX36, DHX37, DHX38,
DHX40, DHX57, DHX8, DHX9, DIABLO, DIAPH1, DIAPH1-AS1, DIAPH2, DIAPH3, DICER1, DICER1-AS1, DIDO1, DIMT1, DIO1, DIO2, DIO2-AS1, DIP2A, DIP2B, DIP2C, DIPK1A, DIPK1B, DIPK2A, DIRC3, DIS3, DIS3L,
DIS3L-AS1, DIS3L2, DISC1, DISP3, DIXDC1, DKC1, DKFZP434A062, DKK1, DKKL1, DLAT, DLC1, DLD, DLEC1P1, DLEU2, DLG1, DLG1-AS1, DLG2, DLG4, DLGAP1-AS6, DLGAP3, DLGAP4, DLGAP4-AS1, DLGAP5, DLL1, DLL3,
DLL4, DLST, DLX1, DLX2, DLX2-DT, DLX4, DLX6, DMAC2, DMAC2L, DMAP1, DMBX1, DMGDH, DMKN, DMPK, DMRTA2, DMRTC2, DMTF1, DMTF1-AS1, DMTN, DMWD, DMXL1, DMXL2, DNA2, DNAAF1, DNAAF10,
DNAAF11, DNAAF19, DNAAF3, DNAAF4, DNAAF4-CCPG1, DNAAF5, DNAAF6, DNAAF8, DNAAF9, DNAH1, DNAH10, DNAH11, DNAH14, DNAH2, DNAH7, DNAH8, DNAI1, DNAI4, DNAI7, DNAJA1, DNAJA2, DNAJA2-DT, DNAJA3, DNAJA4, DNAJA4-DT,
DNAJB1, DNAJB11, DNAJB12, DNAJB14, DNAJB2, DNAJB4, DNAJB5, DNAJB5-DT, DNAJB6, DNAJB9, DNAJC1, DNAJC10, DNAJC11, DNAJC13, DNAJC14, DNAJC16, DNAJC17, DNAJC18, DNAJC19, DNAJC2, DNAJC21, DNAJC22, DNAJC24, DNAJC25, DNAJC25-GNG10,
DNAJC27, DNAJC27-AS1, DNAJC28, DNAJC3, DNAJC3-DT, DNAJC30, DNAJC4, DNAJC5, DNAJC5G, DNAJC6, DNAJC7, DNAJC8, DNAJC9, DNAJC9-AS1, DNAL1, DNAL4, DNALI1, DNASE1, DNASE1L1, DNASE1L2, DNASE2, DND1, DNER, DNLZ, DNM1,
DNM1L, DNM1P17, DNM2, DNMBP, DNMT1, DNMT3A, DNMT3B, DNPEP, DNPEP-AS1, DNPH1, DNTTIP1, DNTTIP2, DOC2A, DOCK1, DOCK11, DOCK3, DOCK4, DOCK5, DOCK6, DOCK7, DOCK7-DT, DOCK8, DOCK9, DOHH, DOK1,
DOK3, DOK4, DOK6, DOLK, DOLPP1, DONSON, DOP1A, DOP1B, DOT1L, DOT1L-AS1, DPAGT1, DPCD, DPEP3, DPF1, DPF2, DPF3, DPH1, DPH2, DPH3, DPH5, DPH5-DT, DPH6, DPH6-DT, DPH7, DPM1,
DPM2, DPM3, DPP3, DPP4, DPP6, DPP7, DPP8, DPP9, DPY19L1, DPY19L2P3, DPY19L3, DPY19L3-DT, DPY19L4, DPY30, DPYD, DPYSL2, DPYSL3, DPYSL5, DQX1, DR1, DRAM1, DRAM2, DRAP1, DRAXIN, DRC10,
DRC2, DRC3, DRC4, DRC7, DRC8, DRC9, DRD1, DRG1, DRG2, DROSHA, DSC2, DSCAM-AS1, DSCAML1, DSCC1, DSCR4, DSCR8, DSE, DSEL-AS1, DSG2, DSN1, DSP, DSP-AS1, DST, DSTN, DSTNP2,
DSTYK, DTD1, DTD2, DTL, DTNA, DTNB, DTWD1, DTWD2, DTX1, DTX3L, DTX4, DTYMK, DUS1L, DUS2, DUS3L, DUS4L, DUSP1, DUSP10, DUSP11, DUSP12, DUSP13B, DUSP14, DUSP16, DUSP18, DUSP19,
DUSP2, DUSP22, DUSP23, DUSP28, DUSP3, DUSP4, DUSP5, DUSP6, DUSP7, DUSP8, DUT, DUT-AS1, DUX4L18, DUX4L34, DVL1, DVL2, DVL3, DXO, DYM, DYNC1H1, DYNC1I2, DYNC1LI1, DYNC1LI2, DYNC2H1, DYNC2I1,
DYNC2I2, DYNC2LI1, DYNLL1, DYNLL2, DYNLL2-DT, DYNLRB1, DYNLRB2, DYNLT1, DYNLT2, DYNLT2B, DYNLT3, DYNLT4, DYRK1A, DYRK1B, DYRK2, DYRK3, DYRK3-AS1, DYRK4, DYSF, DZANK1, DZIP3, E2F1, E2F2, E2F3, E2F4,
E2F5, E2F6, E2F7, E2F8, E4F1, EAF1, EAF2, EAPP, EARS2, EBAG9, EBF1, EBF4, EBI3, EBLN3P, EBNA1BP2, EBP, EBPL, ECD, ECE1, ECE2, ECH1, ECHDC1, ECHDC2, ECI1, ECI2,
ECI2-DT, ECM1, ECPAS, ECSIT, ECT2, ECT2L, EDAR, EDC3, EDC4, EDEM1, EDEM2, EDEM3, EDF1, EDN1, EDRF1, EDRF1-DT, EEA1, EED, EEF1A1, EEF1A1P23, EEF1A1P45, EEF1AKMT1, EEF1AKMT2, EEF1AKMT3, EEF1B2,
EEF1D, EEF1E1, EEF1G, EEF2, EEF2K, EEF2KMT, EEFSEC, EEIG1, EEIG2, EEPD1, EFCAB10, EFCAB11, EFCAB12, EFCAB13, EFCAB14, EFCAB6, EFCAB6-DT, EFCAB7, EFEMP2, EFHB, EFHC1, EFHD1, EFHD2, EFL1, EFNA1,
EFNA3, EFNA4, EFNA4-EFNA3, EFNB1, EFNB2, EFR3A, EFR3B, EFTUD2, EGFL7, EGFL8, EGLN1, EGLN2, EGLN3, EGOT, EGR1, EGR2, EGR3, EGR4, EHBP1, EHBP1L1, EHD1, EHD2, EHD3, EHD4, EHHADH,
EHMT1, EHMT2, EI24, EID1, EID2, EID2B, EIF1, EIF1AD, EIF1AX, EIF1AY, EIF1B, EIF2A, EIF2AK1, EIF2AK2, EIF2AK3, EIF2AK3-DT, EIF2AK4, EIF2B1, EIF2B2, EIF2B3, EIF2B4, EIF2B5, EIF2D, EIF2S1, EIF2S2,
EIF2S3, EIF3A, EIF3B, EIF3D, EIF3E, EIF3F, EIF3G, EIF3H, EIF3I, EIF3J, EIF3J-DT, EIF3K, EIF3L, EIF3M, EIF4A1, EIF4A2, EIF4A3, EIF4B, EIF4E, EIF4E2, EIF4EBP2, EIF4EBP3, EIF4ENIF1, EIF4G1, EIF4G2,
EIF4G3, EIF4H, EIF5, EIF5A, EIF5A2, EIF5B, EIF6, EIPR1, ELAC1, ELAC2, ELANE, ELAPOR1, ELAPOR2, ELAVL1, ELF1, ELF2, ELF3, ELF4, ELFN1-AS1, ELK1, ELK4, ELL, ELL2, ELL3, ELMO1,
ELMO2, ELMOD1, ELMOD2, ELMOD3, ELN, ELN-AS1, ELOA, ELOA-AS1, ELOB, ELOBP2, ELOC, ELOF1, ELOVL1, ELOVL2, ELOVL2-AS1, ELOVL3, ELOVL6, ELOVL7, ELP1, ELP2, ELP3, ELP4, ELP5, ELP6, EMBP1,
EMC1, EMC1-AS1, EMC10, EMC2, EMC3, EMC4, EMC6, EMC7, EMC8, EMC9, EMD, EME1, EME2, EMG1, EMG1-1, EMILIN1, EMILIN2, EML1, EML2, EML3, EML4, EML5, EML6, EMP1, EMP2,
EMP3, EMSY, EMSY-DT, EMX1, EMX2, EN1, ENAH, ENC1, ENDOD1, ENDOG, ENDOV, ENG, ENGASE, ENHO, ENKD1, ENKUR, ENO1, ENO1-AS1, ENO3, ENOPH1, ENOSF1, ENOX2, ENPP1, ENPP3, ENSA,
ENSG00000004866, ENSG00000063587, ENSG00000064489, ENSG00000100101, ENSG00000103200, ENSG00000105793, ENSG00000105889, ENSG00000111671, ENSG00000111780, ENSG00000111850, ENSG00000115239, ENSG00000116957, ENSG00000119812, ENSG00000120341, ENSG00000120709, ENSG00000124224, ENSG00000124593, ENSG00000130703, ENSG00000133961, ENSG00000137843, ENSG00000139323, ENSG00000140650, ENSG00000141858, ENSG00000141979, ENSG00000142539,
ENSG00000144455, ENSG00000144785, ENSG00000145391, ENSG00000145979, ENSG00000146521, ENSG00000148362, ENSG00000150526, ENSG00000151327, ENSG00000152926, ENSG00000154874, ENSG00000156273, ENSG00000158169, ENSG00000158747, ENSG00000159216, ENSG00000159239, ENSG00000159712, ENSG00000163156, ENSG00000163602, ENSG00000164053, ENSG00000164616, ENSG00000166272, ENSG00000166848, ENSG00000167774, ENSG00000167807, ENSG00000168746,
ENSG00000168852, ENSG00000169084, ENSG00000169093, ENSG00000170919, ENSG00000171570, ENSG00000172014, ENSG00000172974, ENSG00000173366, ENSG00000174028, ENSG00000174840, ENSG00000176124, ENSG00000176222, ENSG00000176700, ENSG00000176912, ENSG00000176933, ENSG00000176998, ENSG00000177173, ENSG00000177337, ENSG00000177418, ENSG00000177738, ENSG00000178636, ENSG00000178882, ENSG00000179101, ENSG00000180071, ENSG00000180385,
ENSG00000180610, ENSG00000181135, ENSG00000181222, ENSG00000182057, ENSG00000182621, ENSG00000182912, ENSG00000183308, ENSG00000183514, ENSG00000184012, ENSG00000184220, ENSG00000184414, ENSG00000185168, ENSG00000186184, ENSG00000186301, ENSG00000186448, ENSG00000186493, ENSG00000186854, ENSG00000187172, ENSG00000188002, ENSG00000188086, ENSG00000188185, ENSG00000188223, ENSG00000188365, ENSG00000196096, ENSG00000196295,
ENSG00000196605, ENSG00000196741, ENSG00000196826, ENSG00000196951, ENSG00000197182, ENSG00000197536, ENSG00000197912, ENSG00000197943, ENSG00000198106, ENSG00000198948, ENSG00000200084, ENSG00000200814, ENSG00000202360, ENSG00000203321, ENSG00000203441, ENSG00000203497, ENSG00000203546, ENSG00000203761, ENSG00000203804, ENSG00000204055, ENSG00000204060, ENSG00000204121, ENSG00000204183, ENSG00000204188, ENSG00000204685,
ENSG00000204709, ENSG00000204791, ENSG00000204860, ENSG00000204872, ENSG00000204894, ENSG00000205361, ENSG00000205464, ENSG00000205534, ENSG00000205622, ENSG00000205716, ENSG00000205794, ENSG00000206120, ENSG00000206145, ENSG00000206417, ENSG00000206549, ENSG00000206828, ENSG00000212127, ENSG00000212978, ENSG00000213078, ENSG00000213120, ENSG00000213160, ENSG00000213228, ENSG00000213297, ENSG00000213368, ENSG00000213539,
ENSG00000213770, ENSG00000213783, ENSG00000213888, ENSG00000213904, ENSG00000213946, ENSG00000213964, ENSG00000214189, ENSG00000214200, ENSG00000214265, ENSG00000214289, ENSG00000214347, ENSG00000214369, ENSG00000214559, ENSG00000214646, ENSG00000214743, ENSG00000214796, ENSG00000214815, ENSG00000214825, ENSG00000214826, ENSG00000214999, ENSG00000215006, ENSG00000215067, ENSG00000215154, ENSG00000215237, ENSG00000215440,
ENSG00000215447, ENSG00000215464, ENSG00000215483, ENSG00000215493, ENSG00000215734, ENSG00000215838, ENSG00000215878, ENSG00000215909, ENSG00000216307, ENSG00000216519, ENSG00000216775, ENSG00000217261, ENSG00000217372, ENSG00000217643, ENSG00000217801, ENSG00000217825, ENSG00000217862, ENSG00000218027, ENSG00000218617, ENSG00000218976, ENSG00000218980, ENSG00000219375, ENSG00000219700, ENSG00000219993, ENSG00000220204,
ENSG00000220267, ENSG00000220347, ENSG00000220378, ENSG00000220412, ENSG00000220600, ENSG00000220745, ENSG00000220758, ENSG00000220804, ENSG00000221990, ENSG00000223398, ENSG00000223458, ENSG00000223473, ENSG00000223508, ENSG00000223546, ENSG00000223635, ENSG00000223653, ENSG00000223669, ENSG00000223725, ENSG00000223734, ENSG00000223745, ENSG00000223768, ENSG00000223797, ENSG00000223799, ENSG00000223803, ENSG00000223813,
ENSG00000224032, ENSG00000224043, ENSG00000224063, ENSG00000224086, ENSG00000224093, ENSG00000224110, ENSG00000224128, ENSG00000224144, ENSG00000224157, ENSG00000224167, ENSG00000224187, ENSG00000224238, ENSG00000224312, ENSG00000224318, ENSG00000224321, ENSG00000224358, ENSG00000224418, ENSG00000224441, ENSG00000224467, ENSG00000224476, ENSG00000224505, ENSG00000224535, ENSG00000224555, ENSG00000224579, ENSG00000224616,
ENSG00000224629, ENSG00000224728, ENSG00000224786, ENSG00000224807, ENSG00000224864, ENSG00000224886, ENSG00000224897, ENSG00000224916, ENSG00000224963, ENSG00000224988, ENSG00000225039, ENSG00000225122, ENSG00000225138, ENSG00000225173, ENSG00000225216, ENSG00000225264, ENSG00000225293, ENSG00000225360, ENSG00000225392, ENSG00000225398, ENSG00000225407, ENSG00000225422, ENSG00000225442, ENSG00000225446, ENSG00000225506,
ENSG00000225510, ENSG00000225511, ENSG00000225727, ENSG00000225741, ENSG00000225806, ENSG00000225813, ENSG00000225850, ENSG00000225880, ENSG00000225914, ENSG00000225938, ENSG00000225969, ENSG00000225975, ENSG00000225981, ENSG00000225990, ENSG00000226036, ENSG00000226043, ENSG00000226074, ENSG00000226133, ENSG00000226200, ENSG00000226212, ENSG00000226220, ENSG00000226239, ENSG00000226314, ENSG00000226330, ENSG00000226355,
ENSG00000226419, ENSG00000226427, ENSG00000226435, ENSG00000226445, ENSG00000226465, ENSG00000226510, ENSG00000226553, ENSG00000226659, ENSG00000226747, ENSG00000226767, ENSG00000226803, ENSG00000226819, ENSG00000226853, ENSG00000226864, ENSG00000226886, ENSG00000226900, ENSG00000226912, ENSG00000226933, ENSG00000226944, ENSG00000226945, ENSG00000226954, ENSG00000226964, ENSG00000227014, ENSG00000227036, ENSG00000227038,
ENSG00000227087, ENSG00000227110, ENSG00000227141, ENSG00000227236, ENSG00000227262, ENSG00000227313, ENSG00000227398, ENSG00000227438, ENSG00000227482, ENSG00000227492, ENSG00000227515, ENSG00000227540, ENSG00000227543, ENSG00000227634, ENSG00000227713, ENSG00000227742, ENSG00000227775, ENSG00000227799, ENSG00000227803, ENSG00000227864, ENSG00000227910, ENSG00000227946, ENSG00000228015, ENSG00000228037, ENSG00000228043,
ENSG00000228144, ENSG00000228146, ENSG00000228175, ENSG00000228265, ENSG00000228274, ENSG00000228283, ENSG00000228293, ENSG00000228323, ENSG00000228327, ENSG00000228350, ENSG00000228366, ENSG00000228393, ENSG00000228404, ENSG00000228432, ENSG00000228477, ENSG00000228485, ENSG00000228572, ENSG00000228616, ENSG00000228624, ENSG00000228695, ENSG00000228703, ENSG00000228709, ENSG00000228782, ENSG00000228791, ENSG00000228801,
ENSG00000228816, ENSG00000228835, ENSG00000228839, ENSG00000228903, ENSG00000228917, ENSG00000228933, ENSG00000229020, ENSG00000229167, ENSG00000229213, ENSG00000229237, ENSG00000229273, ENSG00000229299, ENSG00000229358, ENSG00000229365, ENSG00000229388, ENSG00000229421, ENSG00000229435, ENSG00000229498, ENSG00000229539, ENSG00000229582, ENSG00000229658, ENSG00000229666, ENSG00000229703, ENSG00000229766, ENSG00000229862,
ENSG00000229931, ENSG00000229947, ENSG00000229970, ENSG00000230021, ENSG00000230061, ENSG00000230091, ENSG00000230104, ENSG00000230124, ENSG00000230157, ENSG00000230185, ENSG00000230204, ENSG00000230216, ENSG00000230258, ENSG00000230310, ENSG00000230337, ENSG00000230375, ENSG00000230438, ENSG00000230485, ENSG00000230530, ENSG00000230555, ENSG00000230641, ENSG00000230647, ENSG00000230658, ENSG00000230690, ENSG00000230695,
ENSG00000230866, ENSG00000230899, ENSG00000230910, ENSG00000230914, ENSG00000230952, ENSG00000230955, ENSG00000231154, ENSG00000231160, ENSG00000231167, ENSG00000231170, ENSG00000231188, ENSG00000231207, ENSG00000231243, ENSG00000231294, ENSG00000231304, ENSG00000231471, ENSG00000231513, ENSG00000231584, ENSG00000231643, ENSG00000231648, ENSG00000231703, ENSG00000231711, ENSG00000231770, ENSG00000231793, ENSG00000231799,
ENSG00000231802, ENSG00000231840, ENSG00000231856, ENSG00000231881, ENSG00000231909, ENSG00000232022, ENSG00000232063, ENSG00000232065, ENSG00000232098, ENSG00000232104, ENSG00000232118, ENSG00000232121, ENSG00000232202, ENSG00000232273, ENSG00000232332, ENSG00000232352, ENSG00000232412, ENSG00000232445, ENSG00000232480, ENSG00000232743, ENSG00000232788, ENSG00000232874, ENSG00000232912, ENSG00000232947, ENSG00000233008,
ENSG00000233028, ENSG00000233058, ENSG00000233098, ENSG00000233203, ENSG00000233246, ENSG00000233255, ENSG00000233396, ENSG00000233483, ENSG00000233509, ENSG00000233529, ENSG00000233547, ENSG00000233594, ENSG00000233656, ENSG00000233720, ENSG00000233797, ENSG00000233806, ENSG00000233825, ENSG00000233836, ENSG00000233918, ENSG00000233937, ENSG00000233975, ENSG00000234026, ENSG00000234076, ENSG00000234233, ENSG00000234259,
ENSG00000234336, ENSG00000234350, ENSG00000234426, ENSG00000234476, ENSG00000234494, ENSG00000234509, ENSG00000234534, ENSG00000234535, ENSG00000234556, ENSG00000234571, ENSG00000234629, ENSG00000234636, ENSG00000234678, ENSG00000234685, ENSG00000234690, ENSG00000234695, ENSG00000234775, ENSG00000234816, ENSG00000234927, ENSG00000235021, ENSG00000235035, ENSG00000235042, ENSG00000235058, ENSG00000235084, ENSG00000235151,
ENSG00000235159, ENSG00000235189, ENSG00000235214, ENSG00000235237, ENSG00000235316, ENSG00000235354, ENSG00000235371, ENSG00000235438, ENSG00000235501, ENSG00000235586, ENSG00000235647, ENSG00000235663, ENSG00000235748, ENSG00000235790, ENSG00000235910, ENSG00000235944, ENSG00000236017, ENSG00000236021, ENSG00000236080, ENSG00000236153, ENSG00000236156, ENSG00000236200, ENSG00000236255, ENSG00000236269, ENSG00000236352,
ENSG00000236380, ENSG00000236514, ENSG00000236519, ENSG00000236527, ENSG00000236540, ENSG00000236617, ENSG00000236658, ENSG00000236677, ENSG00000236703, ENSG00000236751, ENSG00000236816, ENSG00000236869, ENSG00000237004, ENSG00000237021, ENSG00000237054, ENSG00000237130, ENSG00000237166, ENSG00000237249, ENSG00000237276, ENSG00000237298, ENSG00000237301, ENSG00000237352, ENSG00000237398, ENSG00000237436, ENSG00000237494,
ENSG00000237499, ENSG00000237517, ENSG00000237637, ENSG00000237643, ENSG00000237655, ENSG00000237716, ENSG00000237753, ENSG00000237854, ENSG00000237864, ENSG00000237945, ENSG00000237980, ENSG00000238045, ENSG00000238058, ENSG00000238108, ENSG00000238123, ENSG00000238132, ENSG00000238164, ENSG00000238166, ENSG00000238221, ENSG00000238249, ENSG00000238254, ENSG00000238266, ENSG00000238268, ENSG00000238279, ENSG00000238287,
ENSG00000238290, ENSG00000239408, ENSG00000239500, ENSG00000239523, ENSG00000239539, ENSG00000239569, ENSG00000239969, ENSG00000239985, ENSG00000240050, ENSG00000240063, ENSG00000240429, ENSG00000240790, ENSG00000241295, ENSG00000241318, ENSG00000241353, ENSG00000241456, ENSG00000241810, ENSG00000242073, ENSG00000242162, ENSG00000242337, ENSG00000242759, ENSG00000242797, ENSG00000242960, ENSG00000243024, ENSG00000243027,
ENSG00000243501, ENSG00000243679, ENSG00000244036, ENSG00000244153, ENSG00000244167, ENSG00000244239, ENSG00000244265, ENSG00000244300, ENSG00000244513, ENSG00000244560, ENSG00000244573, ENSG00000244619, ENSG00000244627, ENSG00000244649, ENSG00000244676, ENSG00000244879, ENSG00000245059, ENSG00000245281, ENSG00000245322, ENSG00000245526, ENSG00000245552, ENSG00000245694, ENSG00000245750, ENSG00000245768, ENSG00000245904,
ENSG00000245910, ENSG00000245958, ENSG00000246095, ENSG00000246250, ENSG00000246263, ENSG00000246323, ENSG00000246334, ENSG00000246560, ENSG00000246877, ENSG00000246889, ENSG00000246898, ENSG00000246982, ENSG00000247049, ENSG00000247199, ENSG00000247324, ENSG00000247570, ENSG00000247699, ENSG00000247735, ENSG00000247844, ENSG00000248015, ENSG00000248092, ENSG00000248101, ENSG00000248161, ENSG00000248235, ENSG00000248275,
ENSG00000248461, ENSG00000248587, ENSG00000248693, ENSG00000248795, ENSG00000248821, ENSG00000248846, ENSG00000248884, ENSG00000248925, ENSG00000248949, ENSG00000248996, ENSG00000249085, ENSG00000249116, ENSG00000249141, ENSG00000249149, ENSG00000249209, ENSG00000249240, ENSG00000249345, ENSG00000249359, ENSG00000249378, ENSG00000249410, ENSG00000249494, ENSG00000249540, ENSG00000249572, ENSG00000249650, ENSG00000249673,
ENSG00000249679, ENSG00000249740, ENSG00000249741, ENSG00000249898, ENSG00000249967, ENSG00000250030, ENSG00000250061, ENSG00000250159, ENSG00000250222, ENSG00000250264, ENSG00000250299, ENSG00000250349, ENSG00000250362, ENSG00000250432, ENSG00000250600, ENSG00000250634, ENSG00000250644, ENSG00000250654, ENSG00000250762, ENSG00000250770, ENSG00000250938, ENSG00000250966, ENSG00000251131, ENSG00000251151, ENSG00000251161,
ENSG00000251209, ENSG00000251273, ENSG00000251279, ENSG00000251396, ENSG00000251445, ENSG00000251467, ENSG00000251508, ENSG00000251537, ENSG00000251569, ENSG00000251583, ENSG00000251604, ENSG00000252139, ENSG00000252211, ENSG00000253125, ENSG00000253133, ENSG00000253135, ENSG00000253172, ENSG00000253227, ENSG00000253234, ENSG00000253320, ENSG00000253330, ENSG00000253338, ENSG00000253390, ENSG00000253395, ENSG00000253428,
ENSG00000253445, ENSG00000253549, ENSG00000253552, ENSG00000253582, ENSG00000253603, ENSG00000253618, ENSG00000253633, ENSG00000253669, ENSG00000253695, ENSG00000253720, ENSG00000253865, ENSG00000253882, ENSG00000253917, ENSG00000253981, ENSG00000254027, ENSG00000254064, ENSG00000254067, ENSG00000254275, ENSG00000254333, ENSG00000254348, ENSG00000254363, ENSG00000254427, ENSG00000254481, ENSG00000254483, ENSG00000254518,
ENSG00000254553, ENSG00000254554, ENSG00000254610, ENSG00000254633, ENSG00000254635, ENSG00000254678, ENSG00000254692, ENSG00000254699, ENSG00000254732, ENSG00000254762, ENSG00000254791, ENSG00000254854, ENSG00000254855, ENSG00000254860, ENSG00000254929, ENSG00000254979, ENSG00000255054, ENSG00000255073, ENSG00000255085, ENSG00000255104, ENSG00000255121, ENSG00000255136, ENSG00000255138, ENSG00000255139, ENSG00000255145
